Organism: Rattus norvegicus
Source: miEAA, miRBase Seed family mature

microRNAs (1):
rno-miR-505-5p

microRNA set: GGAGCCA
